Organism: Homo sapiens
Source: Enrichr library BioPlex 2017
Set type: proteins that physically interact with the named protein or belong to its complex
Resource: http://bioplex.hms.harvard.edu/

Genes (20):
- BCAT1 (branched chain amino acid transaminase 1)
- BMP7 (bone morphogenetic protein 7)
- BTBD6 (BTB domain containing 6)
- CCNG1 (cyclin G1)
- CCNG2 (cyclin G2)
- CELA3A (chymotrypsin like elastase 3A)
- DNASE2B (deoxyribonuclease 2 beta)
- FAM43A (family with sequence similarity 43 member A)
- FBXL3 (F-box and leucine rich repeat protein 3)
- GATD1 (glutamine amidotransferase class 1 domain containing 1)
- GPR37 (G protein-coupled receptor 37)
- PON2 (paraoxonase 2)
- PPME1 (protein phosphatase methylesterase 1)
- PPP2CB (protein phosphatase 2 catalytic subunit beta)
- PRR14 (proline rich 14)
- RAPGEF5 (Rap guanine nucleotide exchange factor 5)
- RPS27 (ribosomal protein S27)
- USP47 (ubiquitin specific peptidase 47)
- WNT3A (Wnt family member 3A)
- YBEY (ybeY metalloendoribonuclease)

Gene list: PPP2R5D
